PMC8168470-Table 5.Xlsx-Casp-1 GSDMD Up-GSE116347-spleenCT26
Homo sapiens, Enrichr library Rummagene signatures

Study: PMC8168470, GSE116347
Set type: gene sets mined from supplementary tables of open-access papers
Resource: https://rummagene.com/

Labelled up (15):
ADAM8, ANXA2, ANXA2P2, AREG, CD44, DGKH, EEA1, GRTP1, GSTO1, LAMC1, LMNA, MMP9, NUCB2, RCN1, SDC4
